# Tead4 (TEA domain family member 4) (part 4 of 4)

Organism: Mus musculus
Source: TFLink, small- and large-scale evidence

Targets, continued:
Sfrp2, Sfswap, Sft2d1, Sft2d2, Sfta2, Sftpc, Sftpd, Sfxn1, Sfxn2, Sfxn3, Sfxn4, Sfxn5, Sgca, Sgcb, Sgcd, Sgce, Sgcz, Sgf29, Sgip1, Sgk1, Sgk2, Sgk3, Sgms1, Sgms2, Sgo1,
Sgo2, Sgpl1, Sgpp1, Sgsh, Sgsm1, Sgsm2, Sgsm3, Sgta, Sgtb, Sh2b1, Sh2b2, Sh2b3, Sh2d3c, Sh2d4a, Sh2d5, Sh2d6, Sh3bgr, Sh3bgrl, Sh3bgrl2, Sh3bgrl3, Sh3bp1, Sh3bp2, Sh3bp4, Sh3bp5, Sh3bp5l,
Sh3d19, Sh3gl1, Sh3gl3, Sh3glb1, Sh3glb2, Sh3kbp1, Sh3pxd2a, Sh3pxd2b, Sh3rf1, Sh3rf2, Sh3rf3, Sh3tc1, Sh3tc2, Sh3yl1, Shank2, Shank3, Sharpin, Shb, Shc1, Shc2, Shc4, Shcbp1, Shcbp1l, Shf, Shfl,
Shisa2, Shisa4, Shisa5, Shisa8, Shisal1, Shkbp1, Shld1, Shld2, Shmt1, Shmt2, Shoc2, Shox2, Shpk, Shprh, Shq1, Shroom1, Shroom2, Shroom3, Shroom4, Siae, Siah1b, Siah2, Sidt1, Sidt2, Siglecl2,
Sigmar1, Sik1, Sik2, Sik3, Sike1, Sil1, Simc1, Sin3a, Sin3b, Sinhcaf, Sipa1l1, Sipa1l2, Sipa1l3, Sir2l1, Siral2, Sirpa, Sirt1, Sirt2, Sirt3, Sirt4, Sirt5, Sirt6, Sirt7, Siva1, Six1,
Six2, Six4, Six5, Six6, Ska1, Ska2, Ska3, Skap2, Ski, Skic2, Skic3, Skic8, Skida1, Skil, Skint1, Skint8, Skor1, Skp1, Skp2, Sla2, Slain1, Slain2, Slbp, Slc10a1, Slc10a3,
Slc10a6, Slc10a7, Slc11a1, Slc11a2, Slc12a2, Slc12a4, Slc12a5, Slc12a6, Slc12a7, Slc12a9, Slc13a2, Slc13a4, Slc13a5, Slc14a2, Slc15a1, Slc15a3, Slc15a4, Slc16a1, Slc16a10, Slc16a11, Slc16a12, Slc16a13, Slc16a3, Slc16a4, Slc16a5,
Slc16a6, Slc16a8, Slc16a9, Slc17a1, Slc17a2, Slc17a3, Slc17a5, Slc17a9, Slc18a2, Slc18b1, Slc19a1, Slc19a2, Slc19a3, Slc1a2, Slc1a3, Slc1a4, Slc1a5, Slc1a7, Slc20a1, Slc20a2, Slc22a1, Slc22a15, Slc22a21, Slc22a26, Slc22a27,
Slc22a28, Slc22a29, Slc22a30, Slc22a4, Slc22a5, Slc22a7, Slc23a1, Slc23a2, Slc23a3, Slc23a4, Slc24a2, Slc24a3, Slc24a5, Slc25a1, Slc25a10, Slc25a11, Slc25a12, Slc25a13, Slc25a14, Slc25a15, Slc25a16, Slc25a17, Slc25a19, Slc25a21, Slc25a22,
Slc25a23, Slc25a25, Slc25a26, Slc25a27, Slc25a28, Slc25a29, Slc25a3, Slc25a30, Slc25a32, Slc25a33, Slc25a34, Slc25a35, Slc25a36, Slc25a38, Slc25a39, Slc25a4, Slc25a40, Slc25a42, Slc25a44, Slc25a45, Slc25a46, Slc25a47, Slc25a48, Slc25a5, Slc25a51,
Slc25a53, Slc26a1, Slc26a10, Slc26a11, Slc26a2, Slc26a5, Slc26a6, Slc27a2, Slc27a3, Slc27a4, Slc27a5, Slc27a6, Slc28a2, Slc28a3, Slc29a1, Slc29a2, Slc29a3, Slc29a4, Slc2a1, Slc2a12, Slc2a2, Slc2a3, Slc2a4, Slc2a5, Slc2a6,
Slc2a8, Slc2a9, Slc30a1, Slc30a10, Slc30a2, Slc30a3, Slc30a4, Slc30a5, Slc30a6, Slc30a7, Slc30a9, Slc31a1, Slc31a2, Slc33a1, Slc33a2, Slc34a1, Slc34a2, Slc35a1, Slc35a2, Slc35a3, Slc35a4, Slc35a5, Slc35b1, Slc35b2, Slc35b3,
Slc35b4, Slc35c1, Slc35d1, Slc35d2, Slc35e1, Slc35e2, Slc35e3, Slc35f1, Slc35f5, Slc35f6, Slc35g1, Slc35g2, Slc35h1, Slc36a1, Slc36a2, Slc36a4, Slc37a1, Slc37a2, Slc37a3, Slc37a4, Slc38a1, Slc38a10, Slc38a12, Slc38a2, Slc38a3,
Slc38a4, Slc38a6, Slc38a7, Slc38a9, Slc39a1, Slc39a10, Slc39a11, Slc39a13, Slc39a14, Slc39a2, Slc39a3, Slc39a4, Slc39a5, Slc39a6, Slc39a7, Slc39a8, Slc39a9, Slc3a2, Slc40a1, Slc41a1, Slc41a2, Slc41a3, Slc43a1, Slc43a2, Slc43a3,
Slc44a1, Slc44a3, Slc44a4, Slc45a3, Slc45a4, Slc46a3, Slc47a1, Slc47a2, Slc48a1, Slc49a3, Slc49a4, Slc4a1, Slc4a11, Slc4a1ap, Slc4a2, Slc4a3, Slc4a4, Slc4a7, Slc4a8, Slc4a9, Slc50a1, Slc51a, Slc51b, Slc52a2, Slc52a3,
Slc5a3, Slc5a4a, Slc5a5, Slc5a6, Slc60a1, Slc60a2a, Slc60a2b, Slc61a1, Slc66a2, Slc66a3, Slc67a1, Slc67a2, Slc68a1, Slc68a2, Slc6a12, Slc6a13, Slc6a17, Slc6a19, Slc6a2, Slc6a20a, Slc6a20b, Slc6a21, Slc6a4, Slc6a6, Slc6a9,
Slc71a2, Slc72a1, Slc75a1, Slc7a1, Slc7a10, Slc7a11, Slc7a15, Slc7a2, Slc7a3, Slc7a5, Slc7a6, Slc7a6os, Slc7a7, Slc7a9, Slc8a2, Slc8a3, Slc8b1, Slc9a1, Slc9a3, Slc9a4, Slc9a5, Slc9a8, Slc9a9, Slc9b1, Slc9b2,
Slc9d1, Slco1a1, Slco1a4, Slco1a5, Slco1a6, Slco1a7, Slco1a8, Slco1c1, Slco2a1, Slco2b1, Slco4a1, Slf1, Slf2, Slfn14, Slfn2, Slfn3, Slfn9, Slirp, Slit2, Slit3, Slitrk5, Slk, Slmap, Slpi, Slu7,
Slx1b, Slx4, Slx4ip, Slx9, Smad1, Smad2, Smad3, Smad4, Smad5, Smad6, Smad7, Smad9, Smagp, Smap1, Smap2, Smarca4, Smarca5, Smarcad1, Smarcal1, Smarcb1, Smarcc1, Smarcc2, Smarcd1, Smarcd2, Smarcd3,
Smarce1, Smc1a, Smc2, Smc3, Smc4, Smc5, Smc6, Smchd1, Smco2, Smco3, Smco4, Smcr8, Smdt1, Smg1, Smg5, Smg6, Smg7, Smg8, Smg9, Smim1, Smim10l1, Smim11, Smim12, Smim13, Smim14,
Smim15, Smim19, Smim20, Smim22, Smim26, Smim29, Smim3, Smim30, Smim33, Smim35, Smim5, Smim7, Smim8, Smlr1, Smn1, Smndc1, Smo, Smoc1, Smoc2, Smpd1, Smpd2, Smpd3, Smpd4, Smpd5, Smpdl3a,
Smpdl3b, Smpx, Sms, Smtn, Smtnl1, Smtnl2, Smu1, Smurf1, Smurf2, Smyd2, Smyd3, Smyd4, Smyd5, Snai1, Snai2, Snai3, Snap23, Snap29, Snap47, Snap91, Snapc1, Snapc2, Snapc3, Snapc4, Snapc5,
Snapin, Snd1, Sned1, Snf8, Snhg16, Snip1, Snn, Snrnp200, Snrnp25, Snrnp27, Snrnp35, Snrnp40, Snrnp48, Snrnp70, Snrpa, Snrpa1, Snrpb, Snrpb2, Snrpc, Snrpd1, Snrpd2, Snrpd3, Snrpe, Snrpg, Snrpn,
Snta1, Sntb1, Sntb2, Sntg1, Sntg2, Snu13, Snupn, Snurf, Snw1, Snx1, Snx10, Snx11, Snx12, Snx13, Snx14, Snx15, Snx16, Snx17, Snx18, Snx19, Snx2, Snx21, Snx22, Snx24, Snx25,
Snx27, Snx29, Snx3, Snx30, Snx32, Snx4, Snx5, Snx6, Snx7, Snx8, Snx9, Soat1, Soat2, Socs1, Socs2, Socs3, Socs4, Socs5, Socs6, Socs7, Sod1, Sod2, Son, Sorbs1, Sorbs2,
Sorbs3, Sord, Sorl1, Sort1, Sos1, Sos2, Sowaha, Sowahb, Sowahc, Sox1, Sox11, Sox12, Sox15, Sox17, Sox18, Sox4, Sox5, Sox6, Sox7, Sox8, Sox9, Sp1, Sp100, Sp2, Sp3,
Sp4, Sp5, Sp6, Sp9, Spa17, Spaar, Spaca3, Spaca6, Spaca9, Spag1, Spag11, Spag17, Spag4, Spag5, Spag6, Spag7, Spag8, Spag9, Sparc, Sparcl1, Spart, Spast, Spata1, Spata13, Spata17,
Spata2, Spata24, Spata2l, Spata31d1e, Spata31e2, Spata32, Spata33, Spata4, Spata45, Spata6, Spata6l, Spata7, Spats1, Spats2, Spats2l, Spc24, Spc25, Spcs1, Spcs2, Spcs3, Spdef, Spdl1, Spdya, Spdye4b, Specc1,
Spef1, Spef1l, Speg, Spg11, Spg21, Spg7, Sphk1, Sphk2, Spi1, Spice1, Spidr, Spin1, Spin2c, Spin4, Spindoc, Spink1, Spink10, Spink13, Spink4, Spink5, Spink6, Spink8, Spint1, Spint2, Spire2,
Spmap2l, Spmip2, Spmip7, Spmip8, Spns1, Spns2, Spo11, Spock2, Spon1, Spon2, Spop, Spopl, Spout1, Spp1, Spp2, Sppl2a, Sppl2b, Sppl2c, Sppl3, Spr, Spred1, Spred2, Spred3, Spring1, Sprr1a,
Sprr2j-ps, Sprr5, Sprtn, Spry1, Spry2, Spry4, Spryd3, Spryd4, Spryd7, Spsb1, Spsb2, Spsb3, Spsb4, Spta1, Sptan1, Sptb, Sptbn1, Sptbn2, Sptbn4, Sptlc1, Sptlc2, Sptlc3, Sptssa, Sptssb, Spty2d1,
Spz1, Sqle, Sqor, Sqstm1, Sra1, Srbd1, Src, Srcap, Srcin1, Srd5a1, Srd5a3, Srebf1, Srebf2, Srek1ip1, Srf, Srfbp1, Srgap2, Srgap3, Srgn, Sri, Srl, Srm, Srp14, Srp19, Srp68,
Srp9, Srpk1, Srpk2, Srpk3, Srpra, Srprb, Srr, Srrd, Srrm1, Srrm2, Srrm3, Srrm4, Srrt, Srsf1, Srsf10, Srsf11, Srsf2, Srsf3, Srsf4, Srsf5, Srsf6, Srsf7, Srsf9, Srxn1, Ss18,
Ss18l1, Ss18l2, Ssb, Ssbp1, Ssbp2, Ssbp3, Ssbp4, Ssc4d, Ssh1, Ssh2, Ssh3, Ssmem1, Ssna1, Ssr1, Ssr2, Ssr3, Ssr4, Ssrp1, Sstr2, Sstr5, Ssu2, Ssu72, Ssx2ip, St13, St3gal2,
St3gal3, St3gal4, St3gal5, St3gal6, St6gal1, St6galnac2, St6galnac3, St6galnac4, St6galnac6, St7, St7l, St8sia4, Stab1, Stab2, Stag1, Stag2, Stag3, Stam, Stam2, Stambp, Stambpl1, Stap2, Stard10, Stard13, Stard3,
Stard3nl, Stard4, Stard5, Stard6, Stard7, Stard8, Stard9, Stat3, Stat5a, Stat5b, Stat6, Stau1, Stbd1, Stc1, Stc2, Steap1, Steap2, Steap3, Steap4, Stil, Stim1, Stim2, Stimate, Sting1, Stip1,
Stk10, Stk11, Stk11ip, Stk16, Stk17b, Stk24, Stk25, Stk3, Stk32a, Stk32b, Stk32c, Stk33, Stk35, Stk36, Stk38, Stk38l, Stk39, Stk4, Stk40, Stkld1, Stmn1, Stmnd1, Stn1, Stom, Stoml1,
Stoml2, Stoml3, Ston1, Ston2, Stox1, Stox2, Stpg1, Stpg2, Stpg3, Stra6, Stra6l, Strada, Stradb, Strap, Strbp, Strip1, Strip2, Strn3, Strn4, Stt3a, Stt3b, Stub1, Stum, Stx11, Stx12,
Stx16, Stx17, Stx18, Stx19, Stx1a, Stx2, Stx3, Stx4a, Stx5a, Stx6, Stx7, Stx8, Stxbp1, Stxbp2, Stxbp3, Stxbp4, Stxbp5, Stxbp5l, Stxbp6, Styk1, Styx, Styxl1, Styxl2, Sub1, Sucla2,
Suclg1, Suclg2, Sucnr1, Suco, Sufu, Sugct, Sugp1, Sugp2, Sugt1, Sulf1, Sulf2, Sult1a1, Sult1b1, Sult1c2, Sult1d1, Sult2a3, Sult2a4, Sult2a8, Sult2b1, Sumf1, Sumf2, Sumo1, Sumo2, Sumo3, Sun1,
Sun2, Suox, Supt16, Supt20, Supt3, Supt4a, Supt5, Supt6, Supt7l, Supv3l1, Surf1, Surf2, Surf4, Surf6, Susd1, Susd2, Susd6, Suv39h1, Suv39h2, Suz12, Svbp, Svep1, Svil, Svip, Svop,
Svopl, Swap70, Swi5, Swsap1, Swt1, Sybu, Syce2, Sycp2l, Syde1, Syde2, Syf2, Sympk, Syn1, Syn2, Syn3, Sync, Syncrip, Syne1, Syne2, Syne3, Syne4, Syngap1, Syngr2, Syngr3, Syngr4,
Synj1, Synj2, Synj2bp, Synm, Synpo, Synpo2, Synpo2l, Synrg, Syp, Sypl1, Sys1, Syt1, Syt10, Syt11, Syt12, Syt13, Syt14, Syt16, Syt17, Syt3, Syt7, Syt8, Sytl1, Sytl2, Syvn1,
Szrd1, Szt2, Taar5, Tab1, Tab2, Tab3, Tac1, Tacc1, Tacc2, Tacc3, Taco1, Tacstd2, Tada1, Tada2a, Tada2b, Tada3, Taf1, Taf10, Taf11, Taf12, Taf13, Taf15, Taf1a, Taf1b, Taf1c,
Taf1d, Taf3, Taf4, Taf4b, Taf5, Taf5l, Taf6, Taf6l, Taf7, Taf9, Taf9b, Tafa3, Tagln, Tagln2, Tal1, Tal2, Taldo1, Tamalin, Tamm41, Tanc1, Tanc2, Tango2, Tango6, Tank, Taok1,
Taok2, Taok3, Tap1, Tap2, Tapbp, Tapbpl, Tapt1, Tarbp1, Tarbp2, Tardbp, Tars1, Tars2, Tars3, Tas1r1, Tas1r2, Tas2r41, Tasor, Tasor2, Tasp1, Tat, Tatdn1, Tatdn2, Tatdn3, Tax1bp1, Tax1bp3,
Taz, Tbata, Tbc1d1, Tbc1d10a, Tbc1d10b, Tbc1d10c, Tbc1d12, Tbc1d13, Tbc1d14, Tbc1d15, Tbc1d16, Tbc1d17, Tbc1d19, Tbc1d2, Tbc1d20, Tbc1d22a, Tbc1d22b, Tbc1d23, Tbc1d24, Tbc1d25, Tbc1d2b, Tbc1d31, Tbc1d32, Tbc1d4, Tbc1d5,
Tbc1d7, Tbc1d8, Tbc1d8b, Tbc1d9, Tbc1d9b, Tbca, Tbcb, Tbcc, Tbccd1, Tbcd, Tbce, Tbcel, Tbck, Tbk1, Tbkbp1, Tbl1x, Tbl1xr1, Tbl2, Tbl3, Tbp, Tbpl1, Tbrg1, Tbrg4, Tbx15, Tbx2,
Tbx20, Tbx3, Tbx6, Tbxas1, Tc2n, Tcaf1, Tcaf2, Tcaf3, Tcaim, Tcam1, Tcea1, Tcea2, Tcea3, Tceal5, Tceal8, Tceal9, Tceanc, Tceanc2, Tcerg1, Tcf12, Tcf15, Tcf19, Tcf21, Tcf24, Tcf25,
Tcf3, Tcf4, Tcf7, Tcf7l2, Tchhl1, Tcim, Tcirg1, Tcn2, Tcof1, Tcp1, Tcp11, Tcp11l1, Tcp11l2, Tcta, Tcte2, Tctn1, Tctn3, Tdg, Tdp1, Tdp2, Tdrd1, Tdrd3, Tdrd5, Tdrd7, Tdrkh,
Tdrp, Tead2, Tead3, Tec, Tecpr1, Tecpr2, Tecr, Tedc1, Tedc2, Teddm2, Tef, Tefm, Tek, Tekt1, Tekt5, Tektl1, Telo2, Ten1, Tenm2, Tenm3, Tenm4, Tent2, Tent4a, Tent4b, Tent5a,
Tent5b, Tent5c, Tent5d, Tep1, Tepsin, Terf1, Terf2, Tert, Tes, Tesc, Tesk1, Tesk2, Tesmin, Tet1, Tet2, Tet3, Tex10, Tex12, Tex14, Tex2, Tex22, Tex26, Tex261, Tex264, Tex30,
Tex52, Tex9, Tfam, Tfap2c, Tfap4, Tfb1m, Tfb2m, Tfcp2, Tfdp1, Tfdp2, Tfe3, Tfeb, Tfec, Tfg, Tfip11, Tfpi, Tfpt, Tfr2, Tfrc, Tg, Tgds, Tgfa, Tgfb1, Tgfb1i1, Tgfb2,
Tgfb3, Tgfbr1, Tgfbr2, Tgfbr3, Tgfbrap1, Tgif1, Tgif2, Tgm1, Tgm2, Tgoln1, Tgs1, Tgtp1, Tgtp2, Tha1, Thada, Thap1, Thap11, Thap12, Thap2, Thap4, Thap7, Thbd, Thbs1, Thbs3, Them4,
Them6, Them7, Themis2, Thg1l, Thnsl1, Thoc1, Thoc2, Thoc3, Thoc6, Thoc7, Thop1, Thra, Thrap3, Thrb, Thsd1, Thsd7a, Thsd7b, Thtpa, Thumpd1, Thumpd2, Thumpd3, Thyn1, Tia1, Tial1, Tiam1,
Tiam2, Ticam1, Ticrr, Tie1, Tifa, Tigar, Tigd2, Tigd3, Tigd5, Tigit, Timcc, Timd2, Timeless, Timm10, Timm10b, Timm13, Timm17a, Timm17b, Timm21, Timm22, Timm23, Timm29, Timm44, Timm50, Timm8a1,
Timm8b, Timm9, Timmdc1, Timp1, Timp2, Timp3, Tinagl1, Tinf2, Tiparp, Tipin, Tiprl, Tirap, Tjap1, Tjp1, Tjp2, Tjp3, Tk1, Tk2, Tkfc, Tkt, Tlcd1, Tlcd2, Tlcd3a, Tlcd4, Tle1,
Tle2, Tle3, Tle4, Tle5, Tle6, Tlk1, Tlk2, Tll1, Tln1, Tln2, Tlnrd1, Tlr1, Tlr11, Tlr3, Tlr4, Tlr5, Tlr6, Tm2d1, Tm2d2, Tm2d3, Tm4sf1, Tm6sf2, Tm7sf2, Tm7sf3, Tm9sf1,
Tm9sf2, Tm9sf3, Tm9sf4, Tma16, Tma7, Tmbim1, Tmbim4, Tmbim6, Tmc1, Tmc3, Tmc6, Tmc7, Tmc8, Tmcc1, Tmcc2, Tmcc3, Tmco1, Tmco2, Tmco4, Tmco6, Tmed1, Tmed10, Tmed2, Tmed3, Tmed4,
Tmed5, Tmed6, Tmed7, Tmed8, Tmed9, Tmeff2, Tmem101, Tmem106a, Tmem106b, Tmem106c, Tmem107, Tmem108, Tmem109, Tmem11, Tmem115, Tmem116, Tmem117, Tmem119, Tmem120a, Tmem120b, Tmem121b, Tmem123, Tmem125, Tmem126a, Tmem126b,
Tmem127, Tmem128, Tmem129, Tmem131, Tmem131l, Tmem132a, Tmem132b, Tmem132e, Tmem135, Tmem138, Tmem139, Tmem140, Tmem141, Tmem143, Tmem144, Tmem147, Tmem14c, Tmem150a, Tmem150c, Tmem151a, Tmem156, Tmem158, Tmem160, Tmem161a, Tmem161b,
Tmem163, Tmem164, Tmem165, Tmem167, Tmem167b, Tmem168, Tmem169, Tmem170, Tmem170b, Tmem171, Tmem175, Tmem176a, Tmem176b, Tmem177, Tmem178, Tmem178b, Tmem179, Tmem179b, Tmem18, Tmem183a, Tmem184a, Tmem184b, Tmem184c, Tmem185b, Tmem186,
Tmem19, Tmem191, Tmem192, Tmem198, Tmem198b, Tmem200b, Tmem200c, Tmem201, Tmem203, Tmem204, Tmem205, Tmem208, Tmem209, Tmem214, Tmem216, Tmem217, Tmem218, Tmem219, Tmem220, Tmem222, Tmem223, Tmem229a, Tmem229b, Tmem230, Tmem231,
Tmem232, Tmem234, Tmem237, Tmem238, Tmem238l, Tmem240, Tmem242, Tmem243, Tmem245, Tmem248, Tmem25, Tmem256, Tmem258, Tmem259, Tmem260, Tmem263, Tmem266, Tmem267, Tmem268, Tmem269, Tmem270, Tmem275, Tmem33, Tmem35b, Tmem37,
Tmem38a, Tmem38b, Tmem39a, Tmem39b, Tmem40, Tmem41a, Tmem41b, Tmem42, Tmem43, Tmem44, Tmem45a, Tmem47, Tmem50a, Tmem50b, Tmem51, Tmem52, Tmem53, Tmem54, Tmem59, Tmem60, Tmem62, Tmem63a, Tmem63b, Tmem63c, Tmem64,
Tmem65, Tmem67, Tmem68, Tmem69, Tmem70, Tmem71, Tmem74, Tmem79, Tmem80, Tmem82, Tmem86a, Tmem86b, Tmem87a, Tmem87b, Tmem88, Tmem89, Tmem8b, Tmem9, Tmem91, Tmem94, Tmem97, Tmem98, Tmem9b, Tmf1, Tmie,
Tmod2, Tmod3, Tmpo, Tmppe, Tmprss2, Tmprss4, Tmprss7, Tmsb10, Tmsb15b1, Tmsb15l, Tmsb4x, Tmt1a, Tmt1b, Tmtc2, Tmtc3, Tmub1, Tmub2, Tmx1, Tmx2, Tmx3, Tmx4, Tnc, Tnfaip1, Tnfaip2, Tnfaip3,
Tnfaip6, Tnfaip8, Tnfaip8l1, Tnfaip8l2, Tnfaip8l3, Tnfrsf12a, Tnfrsf14, Tnfrsf18, Tnfrsf19, Tnfrsf1a, Tnfrsf21, Tnfrsf22, Tnfrsf23, Tnfrsf4, Tnfrsf9, Tnfsf11, Tnfsf12, Tnfsf13, Tnfsf18, Tnfsf4, Tnfsf8, Tnfsf9, Tnfsfm13, Tnik, Tnip1,
Tnip2, Tnk1, Tnk2, Tnks, Tnks2, Tnni1, Tnni3, Tnni3k, Tnnt1, Tnnt2, Tnpo1, Tnpo2, Tnpo3, Tnrc18, Tnrc6a, Tnrc6b, Tnrc6c, Tns1, Tns3, Tob1, Tob2, Toe1, Togaram1, Togaram2, Tollip,
Tom1, Tom1l1, Tom1l2, Tomm20, Tomm20l, Tomm22, Tomm34, Tomm40, Tomm40l, Tomm5, Tomm6, Tomm7, Tomm70a, Tomt, Top1, Top1mt, Top2a, Top2b, Top3a, Top3b, Top6bl, Topbp1, Topors, Toporsl, Tor1a,
Tor1aip1, Tor1aip2, Tor1b, Tor2a, Tor3a, Tor4a, Tox2, Tox4, Tp63, Tpbg, Tpcn1, Tpcn2, Tpd52, Tpd52l1, Tpd52l2, Tpgs1, Tpgs2, Tph1, Tph2, Tpi1, Tpk1, Tpm1, Tpm2, Tpm3, Tpm4,
Tpmt, Tpp1, Tpp2, Tppp, Tppp3, Tpr, Tpra1, Tprg1l, Tprkb, Tprn, Tpsg1, Tpst1, Tpst2, Tpt1, Tpx2, Tra2a, Tra2b, Trabd, Trabd2b, Tradd, Traf1, Traf2, Traf3, Traf3ip3, Traf4,
Traf5, Traf6, Traf7, Trafd1, Traip, Traj11, Traj23, Traj24, Traj3, Traj32, Traj33, Traj35, Traj4, Trak2, Tram1, Tram2, Trank1, Trap1, Trappc1, Trappc10, Trappc11, Trappc12, Trappc13, Trappc14, Trappc2,
Trappc2b, Trappc2l, Trappc3, Trappc3l, Trappc4, Trappc5, Trappc6a, Trappc6b, Trappc8, Trappc9, Trav13-2, Trbc1, Trbv31, Trdmt1, Trdv2-2, Treh, Trem1, Treml2, Treml4, Trex1, Trex2, Trf, Triap1, Trib1, Trib2,
Trib3, Trim11, Trim12a, Trim12c, Trim13, Trim14, Trim15, Trim16, Trim2, Trim21, Trim23, Trim24, Trim25, Trim26, Trim27, Trim28, Trim29, Trim3, Trim30a, Trim30d, Trim32, Trim34a, Trim35, Trim37, Trim39,
Trim40, Trim41, Trim44, Trim45, Trim46, Trim47, Trim50, Trim54, Trim55, Trim56, Trim59, Trim6, Trim62, Trim66, Trim67, Trim68, Trim69, Trim7, Trim71, Trim8, Trio, Triobp, Trip10, Trip11, Trip12,
Trip13, Trip4, Trip6, Triqk, Trir, Trit1, Trmo, Trmt1, Trmt10a, Trmt10b, Trmt10c, Trmt11, Trmt112, Trmt13, Trmt1l, Trmt2a, Trmt2b, Trmt44, Trmt5, Trmt6, Trmt61a, Trmt9b, Trmu, Trnau1ap, Trnp1,
Trnt1, Troap, Trp53, Trp53bp1, Trp53bp2, Trp53i11, Trp53i13, Trp53inp1, Trp53inp2, Trp53rka, Trp53rkb, Trpc1, Trpc4ap, Trpm2, Trpm4, Trpm5, Trpm6, Trpm7, Trpm8, Trps1, Trpt1, Trpv1, Trpv2, Trpv3, Trpv4,
Trrap, Trub1, Trub2, Tsacc, Tsc1, Tsc2, Tsc22d1, Tsc22d2, Tsc22d3, Tsc22d4, Tsen15, Tsen2, Tsen34, Tsen54, Tsfm, Tsg101, Tsga10, Tshz1, Tshz2, Tsku, Tsn, Tsnax, Tsnaxip1, Tspan1, Tspan12,
Tspan13, Tspan14, Tspan15, Tspan17, Tspan18, Tspan3, Tspan31, Tspan32, Tspan33, Tspan4, Tspan5, Tspan8, Tspan9, Tspear, Tspo, Tspoap1, Tspyl1, Tspyl2, Tspyl4, Tsr1, Tsr2, Tsr3, Tssc4, Tssk3, Tssk5,
Tssk6, Tst, Tstd1, Tstd2, Tstd3, Ttbk2, Ttc1, Ttc12, Ttc13, Ttc14, Ttc16, Ttc17, Ttc19, Ttc21a, Ttc21b, Ttc23, Ttc23l, Ttc24, Ttc27, Ttc28, Ttc29, Ttc3, Ttc32, Ttc33, Ttc34,
Ttc36, Ttc38, Ttc39a, Ttc39b, Ttc39c, Ttc39d, Ttc4, Ttc41, Ttc5, Ttc6, Ttc7, Ttc8, Ttc9b, Ttc9c, Ttf1, Ttf2, Tti1, Tti2, Ttk, Ttll1, Ttll10, Ttll11, Ttll12, Ttll13, Ttll4,
Ttll5, Ttll6, Ttll7, Ttll9, Ttn, Ttpa, Ttpal, Ttr, Ttyh1, Ttyh2, Ttyh3, Tuba1a, Tuba1b, Tuba1c, Tuba3a, Tuba4a, Tubb1, Tubb2a, Tubb2b, Tubb3, Tubb4b, Tubb5, Tubb6, Tubd1, Tube1,
Tubg1, Tubg2, Tubgcp2, Tubgcp3, Tubgcp4, Tubgcp5, Tubgcp6, Tufm, Tuft1, Tulp1, Tulp3, Tulp4, Tunar, Tusc1, Tusc2, Tusc3, Tut1, Tut4, Tut7, Tvp23b, Twf1, Twf2, Twnk, Twsg1, Txlna,
Txlng, Txn1, Txn2, Txndc11, Txndc12, Txndc16, Txndc17, Txndc5, Txndc9, Txnip, Txnl1, Txnl4a, Txnl4b, Txnrd1, Txnrd2, Txnrd3, Tymp, Tyms, Tyro3, Tysnd1, Tyw1, Tyw2, Tyw3, Tyw5, Tzmp1,
U2af1, U2af1l4, U2af2, U2surp, U90926, Uaca, Uap1, Uap1l1, Uba1, Uba2, Uba3, Uba5, Uba52, Uba6, Uba7, Ubac1, Ubac2, Ubald1, Ubald2, Ubap1, Ubap2, Ubap2l, Ubash3b, Ubb, Ubc,
Ube2a, Ube2b, Ube2c, Ube2d1, Ube2d2a, Ube2d3, Ube2e1, Ube2e3, Ube2f, Ube2g1, Ube2g2, Ube2h, Ube2i, Ube2j1, Ube2j2, Ube2k, Ube2l3, Ube2l6, Ube2m, Ube2n, Ube2o, Ube2q1, Ube2q2, Ube2ql1, Ube2r2,
Ube2s, Ube2t, Ube2u, Ube2v1, Ube2w, Ube2z, Ube3a, Ube3b, Ube3c, Ube4a, Ube4b, Ubfd1, Ubiad1, Ubl3, Ubl4a, Ubl5, Ubl7, Ublcp1, Ubn1, Ubn2, Ubox5, Ubp1, Ubqln1, Ubqln2, Ubqln4,
Ubr1, Ubr2, Ubr3, Ubr4, Ubr5, Ubr7, Ubtd1, Ubtd2, Ubxn1, Ubxn10, Ubxn11, Ubxn2a, Ubxn2b, Ubxn4, Ubxn6, Ubxn7, Ubxn8, Uchl1, Uchl3, Uchl4, Uchl5, Uck1, Uck2, Uckl1, Ucn,
Ucp2, Uevld, Ufc1, Ufd1, Ufl1, Ufm1, Ufsp1, Ufsp2, Ugcg, Ugdh, Uggt1, Uggt2, Ugp2, Ugt1a1, Ugt1a5, Ugt1a6a, Ugt1a6b, Ugt1a9, Ugt2a3, Ugt2b1, Ugt2b34, Ugt2b35, Ugt2b36, Ugt2b5, Ugt3a1,
Ugt3a2, Uhmk1, Uhrf1, Uhrf2, Ulbp1, Ulk1, Ulk2, Ulk3, Ulk4, Umad1, Umps, Unc119, Unc119b, Unc13a, Unc13b, Unc13c, Unc13d, Unc45a, Unc50, Unc5a, Unc5b, Unc5c, Unc80, Unc93b1, Ung,
Unk, Unkl, Uox, Upb1, Upf1, Upf2, Upf3a, Upf3b, Upk1b, Upk3a, Upk3b, Upk3bl, Upp1, Upp2, Uprt, Uqcc1, Uqcc2, Uqcc3, Uqcc4, Uqcc5, Uqcc6, Uqcr10, Uqcr11, Uqcrb, Uqcrc1,
Uqcrc2, Uqcrfs1, Uqcrh, Uqcrq, Urad, Urah, Urb1, Urb2, Urgcp, Uri1, Urm1, Uroc1, Urod, Uros, Usb1, Use1, Usf1, Usf2, Usf3, Ush1g, Ushbp1, Uso1, Usp1, Usp10, Usp11,
Usp12, Usp13, Usp14, Usp15, Usp16, Usp18, Usp19, Usp2, Usp20, Usp21, Usp22, Usp25, Usp27x, Usp28, Usp3, Usp30, Usp31, Usp32, Usp33, Usp34, Usp35, Usp36, Usp37, Usp38, Usp39,
Usp4, Usp40, Usp42, Usp43, Usp45, Usp46, Usp47, Usp48, Usp49, Usp5, Usp53, Usp54, Usp6nl, Usp8, Usp9x, Uspl1, Utp11, Utp14a, Utp14b, Utp15, Utp18, Utp20, Utp23, Utp25, Utp3,
Utp4, Utp6, Utrn, Uty, Uvrag, Uvssa, Uxs1, Uxt, Vac14, Vamp1, Vamp2, Vamp3, Vamp4, Vamp5, Vamp8, Vamp9, Vangl1, Vangl2, Vapa, Vapb, Vars1, Vars2, Vash1, Vash2, Vasn,
Vasp, Vat1l, Vav2, Vav3, Vax2, Vbp1, Vcam1, Vcan, Vcf1, Vcf2, Vcl, Vcp, Vcpip1, Vcpkmt, Vdac1, Vdac2, Vdac3, Vdr, Vegfa, Vegfb, Vegfd, Vezf1, Vezt, Vgf, Vgll3,
Vgll4, Vhl, Vill, Vim, Vipas39, Vipr1, Virma, Vit, Vkorc1, Vkorc1l1, Vma12, Vma21, Vma22, Vmac, Vmn1r4, Vmn1r82, Vmn2r82, Vmp1, Vnn1, Vnn3, Vopp1, Vpreb1a, Vps11, Vps13a, Vps13b,
Vps13d, Vps16, Vps18, Vps25, Vps26a, Vps26b, Vps26c, Vps28, Vps29, Vps33a, Vps33b, Vps35, Vps35l, Vps36, Vps37a, Vps37b, Vps37c, Vps37d, Vps39, Vps41, Vps4a, Vps4b, Vps50, Vps51, Vps52,
Vps53, Vps54, Vps72, Vps8, Vps9d1, Vrk1, Vrk2, Vrk3, Vrtn, Vsig10, Vsir, Vsnl1, Vstm5, Vsx2, Vta1, Vtcn1, Vti1a, Vti1b, Vtn, Vwa1, Vwa2, Vwa3a, Vwa3b, Vwa5a, Vwa5b1,
Vwa8, Vwc2, Vwc2l, Vwce, Vwf, Wac, Wapl, Wars1, Wars2, Wasf1, Wasf2, Washc1, Washc2, Washc3, Washc4, Washc5, Wasl, Wbp1, Wbp11, Wbp1l, Wbp2, Wbp4, Wdcp, Wdfy1, Wdfy2,
Wdfy3, Wdhd1, Wdpcp, Wdr1, Wdr11, Wdr12, Wdr13, Wdr17, Wdr18, Wdr19, Wdr24, Wdr25, Wdr26, Wdr3, Wdr31, Wdr33, Wdr35, Wdr37, Wdr38, Wdr4, Wdr41, Wdr43, Wdr44, Wdr45, Wdr45b,
Wdr46, Wdr47, Wdr48, Wdr5, Wdr53, Wdr54, Wdr55, Wdr59, Wdr5b, Wdr6, Wdr62, Wdr64, Wdr7, Wdr70, Wdr73, Wdr75, Wdr76, Wdr77, Wdr81, Wdr83, Wdr83os, Wdr89, Wdr90, Wdr91, Wdr93,
Wdr95, Wdsub1, Wdtc1, Wee1, Wee2, Wfdc11, Wfdc21, Wfdc3, Wfikkn1, Wfikkn2, Wfs1, Whamm, Whr1, Whrn, Wif1, Wipf1, Wipf2, Wipf3, Wipi1, Wipi2, Wiz, Wls, Wnk1, Wnk2, Wnk4,
Wnt1, Wnt10a, Wnt10b, Wnt11, Wnt3, Wnt3a, Wnt4, Wnt5a, Wnt5b, Wnt6, Wnt7a, Wrap53, Wrap73, Wrn, Wrnip1, Wsb1, Wsb2, Wscd2, Wtap, Wtip, Wwc1, Wwc2, Wwox, Wwp1, Wwp2,
Wwtr1, Xab2, Xaf1, Xbp1, Xdh, Xiap, Xirp1, Xk, Xkr4, Xkr6, Xkr8, Xndc1, Xntrpc, Xpa, Xpc, Xpnpep1, Xpnpep2, Xpnpep3, Xpo1, Xpo4, Xpo5, Xpo6, Xpo7, Xpot, Xpr1,
Xrcc1, Xrcc2, Xrcc3, Xrcc4, Xrcc5, Xrcc6, Xrn1, Xrn2, Xrra1, Xtbd1, Xxylt1, Xylt1, Xylt2, Yae1d1, Yaf2, Yap1, Yars1, Yars2, Ybey, Ybx1, Ybx2, Ybx3, Ydjc, Yeats2, Yeats4,
Yes1, Yif1a, Yif1b, Yipf1, Yipf2, Yipf3, Yipf4, Yipf5, Yipf6, Yjefn3, Yju2, Yju2b, Ykt6, Ylpm1, Yme1l1, Yod1, Ypel1, Ypel2, Ypel3, Ypel4, Ypel5, Yrdc, Ythdc1, Ythdc2, Ythdf1,
Ythdf2, Ythdf3, Ywhab, Ywhae, Ywhag, Ywhah, Ywhaq, Ywhaz, Yy1, Yy2, Zap70, Zbed3, Zbed4, Zbed6, Zbp1, Zbtb1, Zbtb10, Zbtb11, Zbtb12, Zbtb14, Zbtb16, Zbtb17, Zbtb18, Zbtb2, Zbtb20,
Zbtb21, Zbtb22, Zbtb24, Zbtb25, Zbtb26, Zbtb3, Zbtb33, Zbtb34, Zbtb35, Zbtb37, Zbtb38, Zbtb39, Zbtb4, Zbtb40, Zbtb41, Zbtb42, Zbtb43, Zbtb44, Zbtb45, Zbtb46, Zbtb47, Zbtb48, Zbtb49, Zbtb5, Zbtb6,
Zbtb7a, Zbtb7b, Zbtb7c, Zbtb8a, Zbtb8b, Zbtb8os, Zbtb9, Zc2hc1a, Zc2hc1c, Zc3h10, Zc3h11a, Zc3h12a, Zc3h12b, Zc3h12c, Zc3h13, Zc3h14, Zc3h15, Zc3h18, Zc3h3, Zc3h4, Zc3h6, Zc3h7a, Zc3h7b, Zc3hav1, Zc3hav1l,
Zc3hc1, Zc4h2, Zcchc10, Zcchc14, Zcchc17, Zcchc2, Zcchc24, Zcchc3, Zcchc4, Zcchc7, Zcchc8, Zcchc9, Zcrb1, Zcwpw1, Zdbf2, Zdhhc12, Zdhhc13, Zdhhc14, Zdhhc15, Zdhhc16, Zdhhc17, Zdhhc18, Zdhhc19, Zdhhc2, Zdhhc20,
Zdhhc21, Zdhhc23, Zdhhc24, Zdhhc3, Zdhhc4, Zdhhc5, Zdhhc6, Zdhhc7, Zdhhc8, Zdhhc9, Zeb1, Zeb2, Zer1, Zfand1, Zfand2a, Zfand2b, Zfand3, Zfand4, Zfand5, Zfand6, Zfas1, Zfat, Zfc3h1, Zfhx2, Zfhx3,
Zfhx4, Zfp1, Zfp1003, Zfp1005, Zfp1006, Zfp1008, Zfp101, Zfp105, Zfp106, Zfp109, Zfp11, Zfp110, Zfp111, Zfp112, Zfp113, Zfp114, Zfp119a, Zfp119b, Zfp12, Zfp120, Zfp128, Zfp13, Zfp141, Zfp142, Zfp143,
Zfp146, Zfp148, Zfp157, Zfp160, Zfp169, Zfp174, Zfp180, Zfp182, Zfp184, Zfp185, Zfp189, Zfp2, Zfp202, Zfp207, Zfp212, Zfp213, Zfp217, Zfp219, Zfp229, Zfp235, Zfp236, Zfp239, Zfp24, Zfp248, Zfp251,
Zfp26, Zfp260, Zfp263, Zfp266, Zfp267, Zfp27, Zfp273, Zfp275, Zfp276, Zfp277, Zfp28, Zfp280b, Zfp280c, Zfp280d, Zfp281, Zfp282, Zfp287, Zfp292, Zfp3, Zfp30, Zfp300, Zfp316, Zfp318, Zfp319, Zfp322a,
Zfp324, Zfp326, Zfp329, Zfp334, Zfp335, Zfp341, Zfp346, Zfp35, Zfp354a, Zfp354b, Zfp354c, Zfp36, Zfp365, Zfp366, Zfp367, Zfp369, Zfp36l1, Zfp36l2, Zfp37, Zfp382, Zfp383, Zfp384, Zfp385a, Zfp385b, Zfp385c,
Zfp386, Zfp39, Zfp395, Zfp397, Zfp398, Zfp40, Zfp407, Zfp408, Zfp41, Zfp410, Zfp414, Zfp418, Zfp420, Zfp422, Zfp423, Zfp426, Zfp428, Zfp429, Zfp438, Zfp442, Zfp444, Zfp446, Zfp451, Zfp454, Zfp455,
Zfp456, Zfp457, Zfp458, Zfp459, Zfp46, Zfp462, Zfp467, Zfp472, Zfp473, Zfp474, Zfp493, Zfp507, Zfp51, Zfp511, Zfp512, Zfp512b, Zfp513, Zfp516, Zfp518a, Zfp518b, Zfp521, Zfp523, Zfp524, Zfp526, Zfp53,
Zfp532, Zfp536, Zfp54, Zfp551, Zfp553, Zfp558, Zfp560, Zfp563, Zfp566, Zfp568, Zfp57, Zfp574, Zfp575, Zfp579, Zfp58, Zfp580, Zfp583, Zfp592, Zfp593, Zfp595, Zfp597, Zfp598, Zfp599, Zfp60, Zfp605,
Zfp606, Zfp607b, Zfp608, Zfp609, Zfp61, Zfp617, Zfp62, Zfp622, Zfp623, Zfp628, Zfp629, Zfp637, Zfp638, Zfp639, Zfp64, Zfp644, Zfp646, Zfp65, Zfp652, Zfp653, Zfp655, Zfp658, Zfp661, Zfp663, Zfp664,
Zfp667, Zfp668, Zfp672, Zfp677, Zfp68, Zfp687, Zfp688, Zfp689, Zfp69, Zfp691, Zfp692, Zfp696, Zfp697, Zfp7, Zfp703, Zfp704, Zfp706, Zfp707, Zfp708, Zfp709, Zfp710, Zfp711, Zfp712, Zfp715, Zfp719,
Zfp729a, Zfp738, Zfp74, Zfp740, Zfp746, Zfp747, Zfp747l1, Zfp748, Zfp750, Zfp759, Zfp760, Zfp763, Zfp764, Zfp764l1, Zfp768, Zfp770, Zfp771, Zfp773, Zfp777, Zfp784, Zfp786, Zfp787, Zfp788, Zfp790, Zfp791,
Zfp799, Zfp800, Zfp804b, Zfp808, Zfp809, Zfp81, Zfp810, Zfp811, Zfp82, Zfp820, Zfp821, Zfp825, Zfp827, Zfp830, Zfp839, Zfp84, Zfp846, Zfp85, Zfp850, Zfp865, Zfp866, Zfp867, Zfp868, Zfp87, Zfp871,
Zfp872, Zfp874a, Zfp874b, Zfp879, Zfp882, Zfp9, Zfp90, Zfp91, Zfp93, Zfp932, Zfp933, Zfp935, Zfp937, Zfp938, Zfp94, Zfp940, Zfp941, Zfp942, Zfp943, Zfp944, Zfp945, Zfp946, Zfp947, Zfp948, Zfp949,
Zfp950, Zfp951, Zfp952, Zfp953, Zfp954, Zfp956, Zfp958, Zfp959, Zfp960, Zfp961, Zfp963, Zfp971, Zfp972, Zfp974, Zfp975, Zfp976, Zfp984, Zfp989, Zfp994, Zfp995, Zfp998, Zfpl1, Zfpm1, Zfr, Zfr2,
Zfx, Zfyve1, Zfyve16, Zfyve19, Zfyve21, Zfyve26, Zfyve27, Zfyve9, Zgpat, Zgrf1, Zhx1, Zhx2, Zhx3, Zik1, Zim1, Zkscan1, Zkscan14, Zkscan17, Zkscan2, Zkscan3, Zkscan4, Zkscan5, Zkscan6, Zkscan7, Zkscan8,
Zmat1, Zmat2, Zmat3, Zmat5, Zmiz1, Zmiz2, Zmpste24, Zmym1, Zmym2, Zmym3, Zmym4, Zmym5, Zmym6, Zmynd10, Zmynd11, Zmynd12, Zmynd15, Zmynd19, Zmynd8, Znfx1, Zng1, Znhit1, Znhit2, Znhit3, Znhit6,
Znrd2, Znrf1, Znrf2, Znrf3, Zp3r, Zpbp, Zpbp2, Zpr1, Zranb1, Zranb2, Zranb3, Zrsr2, Zrsr2-ps1, Zscan12, Zscan2, Zscan20, Zscan21, Zscan22, Zscan25, Zscan26, Zscan29, Zswim1, Zswim2, Zswim3, Zswim4,
Zswim5, Zswim6, Zswim7, Zswim8, Zswim9, Zup1, Zw10, Zwilch, Zwint, Zxdc, Zyg11a, Zyg11b, Zyx, Zzef1, Zzz3
